# Prefoldin subunits (PFDN)

Organism: Homo sapiens
Source: HGNC gene groups

Prefoldin is a family of proteins used in protein folding complexes. It is classified as a heterohexameric molecular chaperone in both archaea and eukarya, including humans. A prefoldin molecule works as a transfer protein in conjunction with a molecule of chaperonin to form a chaperone complex and correctly fold other nascent proteins. One of prefoldin's main uses in eukarya is the formation of molecules of actin for use in the eukaryotic cytoskeleton. References: PMID:25008233.

Members (8):
PFDN5, PFDN1, VBP1, URI1, UXT, PFDN2, PFDN6, PFDN4

Identifier: HGNC group 956
